Organism: Caenorhabditis elegans
Source: WormBase anatomy annotations

Genes expressed here (5):
- egl-18 (Putative transcription factor egl-18): WBPaper00004833
- elt-6 (Transcription factor elt-6): WBPaper00004833
- hlh-2 (Helix-loop-helix protein hlh-2): WBPaper00002826
- med-1 (GATA-type domain-containing protein): WBPaper00004636
- pha-4 (Defective pharyngeal development protein 4): WBPaper00040986; WBPaper00003134

Genes expressed here: WBPaper00040986 (31):
- attf-2 (AT hook Transcription Factor family)
- C25D7.10 (TPT domain-containing protein)
- ceh-21 (Homeobox protein ceh-21)
- ceh-36 (Homeobox protein ceh-36)
- ceh-43 (Homeobox domain-containing protein;Homeobox protein ceh-43)
- ceh-6 (Homeobox protein ceh-6)
- dpl-1 (Transcription factor dpl-1)
- dsl-1 (Delta-like protein dsl-1)
- egl-27 (Egg-laying defective protein 27;GATA-type domain-containing protein)
- F16B12.6 (DUF7747 domain-containing protein)
- gadr-1 (pseudo)
- glp-1 (glp-1/Notch intracellular domain)
- his-72 (Histone H3.3 type 2)
- hlh-1 (Myoblast determination protein 1 homolog)
- hmg-1.2 (High mobility group protein 1.2)
- hnd-1 (Hand transcription factor 1)
- isw-1 (Chromatin-remodeling complex ATPase chain isw-1)
- lin-13 (Zinc finger protein lin-13)
- lsy-27 (Zinc finger protein lsy-27)
- moe-3 (CCCH-type zinc finger protein moe-3)
- myrf-2 (Myelin regulatory factor homolog 2, N-terminal)
- nfyb-1 (Nuclear transcription factor Y subunit nfyb-1)
- nhr-2 (Nuclear hormone receptor family member nhr-2)
- pbrm-1 (Bromo domain-containing protein;HMG box domain-containing protein)
- ref-2 (Zinc finger transcription factor ref-2)
- saeg-2 (Suppressor of activated egl-4 protein 2)
- sdz-38 (C2H2-type domain-containing protein)
- sma-9 (Transcription factor sma-9)
- sup-37 (C2H2-type domain-containing protein)
- swsn-7 (ARID domain-containing protein;SWI/SNF chromatin remodeling complex subunit swsn-7)
- T22C8.3 (C2H2-type domain-containing protein)

Structure: MSpapp
embryonic cell
Identifier: WBbt:0006201
Parent terms: is a embryonic cell
